Fish-eye disease
Homo sapiens, Enrichr library Rare Diseases GeneRIF Gene Lists

Set type: genes associated with a disease
Resource: https://www.ncbi.nlm.nih.gov/gene/about-generif

Genes (40):
- GPX3 (glutathione peroxidase 3)
- ARHGEF18 (Rho/Rac guanine nucleotide exchange factor 18)
- PAX6 (paired box 6)
- LDLR (low density lipoprotein receptor)
- APOA5 (apolipoprotein A5)
- LCAT (lecithin-cholesterol acyltransferase)
- EPCAM (epithelial cell adhesion molecule)
- SLC25A46 (solute carrier family 25 member 46)
- CETP (cholesteryl ester transfer protein)
- MAB21L2 (mab-21 like 2)
- BEST4 (bestrophin 4)
- ADAMTS18 (ADAM metallopeptidase with thrombospondin type 1 motif 18)
- RPGR (retinitis pigmentosa GTPase regulator)
- APOM (apolipoprotein M)
- MIR204 (microRNA 204)
- BEST3 (bestrophin 3)
- FKRP (fukutin related protein)
- CC2D2A (coiled-coil and C2 domain containing 2A)
- GNB5 (G protein subunit beta 5)
- VSX1 (visual system homeobox 1)
- ABCA1 (ATP binding cassette subfamily A member 1)
- CFH (complement factor H)
- BMPR1A (bone morphogenetic protein receptor type 1A)
- ZEB2 (zinc finger E-box binding homeobox 2)
- ARMS2 (age-related maculopathy susceptibility 2)
- LMX1B (LIM homeobox transcription factor 1 beta)
- CEP290 (centrosomal protein 290)
- PLTP (phospholipid transfer protein)
- LRAT (lecithin retinol acyltransferase)
- STXBP1 (syntaxin binding protein 1)
- BAP1 (BRCA1 associated deubiquitinase 1)
- NR2E3 (nuclear receptor subfamily 2 group E member 3)
- SOD1 (superoxide dismutase 1)
- APOE (apolipoprotein E)
- BEST2 (bestrophin 2)
- APOA1 (apolipoprotein A1)
- TNIP1 (TNFAIP3 interacting protein 1)
- ENG (endoglin)
- WT1 (WT1 transcription factor)
- SOAT2 (sterol O-acyltransferase 2)
